Compounds and their targets, DrugCentral
Organism: Lymnaea stagnalis

acetylcholine: Acetylcholine-binding protein (P58154; pKi 5.5; unclassified)
deptropine: Acetylcholine-binding protein (P58154; pKi 5.7; unclassified)
nicotine: Acetylcholine-binding protein (P58154; pKi 7.2; unclassified)
